visceral heterotaxy
Homo sapiens, Harmonizome dataset DISEASES Curated Gene-Disease Association Evidence Scores

A physical disorder characterized by the abnormal distribution of the major visceral organs within the chest and abdomen. (Human Disease Ontology, DOID_0050545)

Set type: disease
Association: gene-disease associations by integrating evidence from manual literature curation
Measurement: association by literature curation

Genes (7):
- ACVR2B (activin A receptor type 2B)
- CFC1 (cryptic, EGF-CFC family member 1)
- CFC1B (cryptic, EGF-CFC family member 1B)
- GALNT11 (polypeptide N-acetylgalactosaminyltransferase 11)
- LEFTY2 (left-right determination factor 2)
- NODAL (nodal growth differentiation factor)
- ZIC3 (Zic family zinc finger 3)
